# MAFG (MAF bZIP transcription factor G)

Organism: Homo sapiens
Source: ChEA3 tissue library, breast
Content: genes co-expressed with the factor in samples of this tissue

Co-expressed genes (300):
PPP1R18, CLIP2, SQSTM1, FAM219A, MAP2K7, PLEKHM2, RELB, RAB11FIP5, DDA1, STK40, KLHL21, BRD4, NSMF, KATNB1, KIFC3, ARHGEF18, HPCAL1, KHSRP, PHC2, BAP1, LIMK1, ARHGDIA, MSN, CEBPB, MAP2K3,
STRN4, PPP2R5B, PANX2, HMGA1, RNF126, RHBDF2, SLC43A3, VARS1, ADM, PPARD, KLF16, PLAUR, BTN2A1, KLC2, SH2B3, TICAM1, NPC1, SBNO2, TNIP1, HGS, COLGALT1, MAP1S, EVI5L, CLCF1, ICAM1,
AMPD2, LONP1, GNA12, FOSL1, FLNC, ABHD8, USB1, ASXL1, AMPD3, GCLM, ZFAND3, ITPRIP, CCDC9B, RIC8A, ZNF697, SSH1, NFKBIE, CSF1, FTH1, CSNK1G2, MGAT4B, BRI3, PTDSS2, FTL, DAPK3,
TFE3, SYDE1, IL15RA, RAD23A, MBD3, AKR1C1, HMOX1, SPINDOC, SLC66A1, TAP2, SF3A2, PALM2AKAP2, PNPLA6, BTG3, HSPA1B, CDC34, BAG6, RRAGD, PPP1R15A, ATG2A, ABHD4, TOR4A, TRAF3, ZSWIM4, PTPN23,
PVR, IFRD2, CCDC85B, ACTN1, CSNK1E, STIM1, TMEM200B, ITPR3, TXNRD1, SLC25A22, PDLIM7, TPRA1, DVL2, EPHA2, RPS6KA4, DOT1L, GNA11, ANKRD11, ZNF598, WIZ, DAZAP1, SCAF1, CARS1, DVL1, UBTD1,
RUSC2, VPS37B, SLC7A11, RASA3, SH3GL1, ATG9A, SRF, XAB2, IP6K1, TBC1D22B, DOHH, ADAM8, QSOX1, MFSD12, POLR2E, STX10, CHERP, FAM171A1, ERCC2, TTYH3, XKR8, ZNF865, ADRA1B, EFHD2, NFKB2,
DLGAP4, SHOX2, NCLN, ADAT3, TMEM184B, TMEM161A, RPTOR, PITPNM1, MYO9B, FBXL12, TIMM44, HMGXB3, CDC42EP2, TGFB1, NIBAN2, FMNL1, EHBP1L1, DEDD2, NR1H2, ZNF143, SUPT5H, BBC3, NPLOC4, ATAD3A, IFRD1,
RTN4RL2, RAVER1, ZNF668, MAP4K4, MMP14, RTN4, GPATCH8, CDC42EP1, IRAK2, LMNA, SLC39A13, SNAPC2, ZYX, MGAT1, SIRT6, IER3, MLXIP, IER5, PHETA1, ARAP3, CMIP, ZSWIM9, INPP5E, MAP7D1, RAI14,
TLN1, EVC, ETV4, ICAM5, POFUT2, DUSP5, POPDC3, SRXN1, GSK3A, TOLLIP, WASF2, LAYN, LZTS2, CCND3, SPSB2, CCDC82, RNH1, TBKBP1, DENND5A, MAMLD1, RAB11B, DMWD, DCAF15, SPHK1, WDR1,
MIER2, MYH9, GFPT2, SCN5A, GTPBP2, DHX30, FAM43A, ETS1, MICAL2, GPSM1, SKIC2, LEMD2, PHLDA1, ACD, VAT1, SCARF2, FEZF1, SEC14L1, SMG5, PKN1, UPF1, BABAM1, CCNJL, MAP1LC3B, GTF2F1,
ZC3H12C, PMAIP1, COTL1, UBE2J2, MARK4, HOXD1, CD320, ERRFI1, MEF2D, KDM6B, POLD1, PPM1F, ACTN4, AGPAT1, SNX8, UBAP1, ZNF628, TJAP1, LPCAT4, MAP2K1, RAB34, SPRY4, VEGFC, BCORL1, MTCH1,
PHRF1, DRAP1, SH3KBP1, PIM3, EPDR1, MAPK7, LLGL1, ZNF653, CPNE1, PKN3, MAP1B, CARM1, FHL3, ACSL5, NLGN2, PITPNM2, CAMTA2, PLIN2, ZNF787, MT1M, PEPD, ARHGAP23, ZBTB47, SRPX2, RP11-374M1.9
